microRNA: mmu-miR-691
Species: Mus musculus
Database: DIANA-TarBase v9

Targets supported by HITS-CLIP (2):
Zfyve26, Ccn2
